Apoptosis signaling pathway
Homo sapiens, PANTHER Pathway, Enrichment Map gene sets

Identifier: P00006

Genes (92):
AIFM1, AKT1, AKT2, AKT3, APAF1, ATF1, ATF2, ATF3, ATF4, ATF6, ATF6B, ATF7, BAK1, BAX, BCL2, BCL2L1, BCL2L11, BIK, BIRC2, BIRC3, CASP10, CASP3, CASP7, CASP8, CASP9,
CHUK, CRADD, CREM, CYCS, DAXX, DIABLO, EIF2AK2, EIF2S1, ENDOG, FADD, FAS, FASLG, FOS, GZMB, GZMH, IGF2R, IKBKB, JDP2, JUN, LTA, LTB, MADD, MAP2K3, MAP2K4, MAP2K7,
MAP3K1, MAP3K14, MAP3K5, MAP4K2, MAP4K3, MAP4K4, MAPK1, MAPK10, MAPK3, MAPK8, MAPK9, NFKB1, NFKB2, NFKBIA, PIK3CA, PIK3CB, PIK3CD, PIK3CG, PRKCA, PRKCB, PRKCD, PRKCE, PRKCG, PRKCH, PRKCQ,
PRKRA, REL, RELA, RELB, RIPK1, TNF, TNFRSF10A, TNFRSF10B, TNFRSF10C, TNFRSF10D, TNFRSF1A, TNFRSF1B, TNFSF10, TP53, TRADD, TRAF2, XIAP
